Organism: Mus musculus
Source: miEAA, miRWalk Pathways mature

microRNAs (45):
- mmu-miR-297a-5p
- mmu-miR-124-3p
- mmu-miR-31-5p
- mmu-miR-19b-3p
- mmu-mir-132
- mmu-miR-9-5p
- mmu-miR-199a-5p
- mmu-miR-7b-5p
- mmu-miR-122-5p
- mmu-miR-758-3p
- mmu-miR-709
- mmu-miR-362-5p
- mmu-miR-326-3p
- mmu-miR-132-3p
- mmu-miR-136-5p
- mmu-let-7b-5p
- mmu-miR-150-5p
- mmu-miR-107-3p
- mmu-miR-15a-5p
- mmu-miR-301b-3p
- mmu-miR-451a
- mmu-miR-425-5p
- mmu-miR-20b-5p
- mmu-miR-223-3p
- mmu-miR-1a-3p
- mmu-miR-340-5p
- mmu-miR-26a-5p
- mmu-miR-149-5p
- mmu-mir-137
- mmu-miR-101a-3p
- mmu-miR-16-5p
- mmu-miR-24-3p
- mmu-mir-29a
- mmu-miR-17-5p
- mmu-miR-324-3p
- mmu-miR-34b-5p
- mmu-miR-133a-3p
- mmu-miR-30e-5p
- mmu-miR-93-5p
- mmu-miR-29b-3p
- mmu-miR-181a-5p
- mmu-miR-449a-5p
- mmu-miR-541-5p
- mmu-miR-126a-3p
- mmu-miR-155-5p

microRNA set: mmu05211 Renal cell carcinoma
